# peroxisome

Organism: Xenopus tropicalis
Source: Gene Ontology annotations
Aspect: cellular component
Evidence codes: IBA biological aspect of ancestor; IEA electronic annotation; ISS sequence or structural similarity

A small organelle enclosed by a single membrane, and found in most eukaryotic cells. Contains peroxidases and other enzymes involved in a variety of metabolic processes including free radical detoxification, lipid catabolism and biosynthesis, and hydrogen peroxide metabolism.

Genes annotated directly (1):
- mgat4a (alpha-1,3-mannosyl-glycoprotein 4-beta-N-acetylglucosaminyltransferase A): located in, ISS

Genes annotated directly: located in, IEA (31):
- pecr (peroxisomal trans-2-enoyl-CoA reductase)
- scp2 (sterol carrier protein 2)
- pex14 (peroxisomal biogenesis factor 14)
- pex13 (peroxisomal biogenesis factor 13)
- acot8 (acyl-CoA thioesterase 8)
- xdh (xanthine dehydrogenase)
- kcnip4 (Kv channel interacting protein 4)
- dnm1l (dynamin 1-like)
- mvk (mevalonate kinase)
- gnpat (glyceronephosphate O-acyltransferase)
- hmgcl (3-hydroxy-3-methylglutaryl-CoA lyase)
- hao1 (hydroxyacid oxidase (glycolate oxidase) 1)
- marf1 (meiosis regulator and mRNA stability factor 1)
- ech1 (enoyl-CoA hydratase 1, peroxisomal)
- mavs (mitochondrial antiviral signaling protein)
- pex19 (peroxisomal biogenesis factor 19)
- pex1 (peroxisomal biogenesis factor 1)
- atm (ATM serine/threonine kinase)
- hao2 (hydroxyacid oxidase 2 (long chain))
- smox (spermine oxidase)
- urah (urate (5-hydroxyiso-) hydrolase)
- pex3 (peroxisomal biogenesis factor 3)
- lacc1 (laccase (multicopper oxidoreductase) domain containing 1)
- phyh (phytanoyl-CoA 2-hydroxylase)
- acad11 (acyl-CoA dehydrogenase family member 11)
- dao (D-amino-acid oxidase)
- rida (reactive intermediate imine deaminase A homolog)
- far1 (fatty acyl-CoA reductase 1)
- abcd3 (ATP binding cassette subfamily D member 3)
- mlycd (malonyl-CoA decarboxylase)
- nudt7 (nudix hydrolase 7)

Genes annotated directly: located in, IEA | is active in, IBA (18):
mff, crata, acaa1, ehhadh, hacl1, ephx2, crot, decr2, nudt12, hsd17b4, agps, acox1, urad, tysnd1, acox3, uox, acoxl, acox2

Genes annotated directly: is active in, IBA (29):
cat.2, LOC100497738, cat.3, sod1, cat, baat, LOC100497260, prdx5, gstk1, LOC100497423, crat, idi1, acot2, LOC100494804, mpp2, LOC100498625, LOC100497580, szt2, pik3c3, LOC116408197, idh1, LOC100488333, agxt, lonp2, pipox,
acbd5, LOC100496940, pex26, nudt17

Further genes annotated to more specific terms (33):
- pxmp2 (peroxisomal membrane protein 2)
- ddo (D-aspartate oxidase)
- abcd1 (ATP binding cassette subfamily D member 1)
- pex5 (peroxisomal biogenesis factor 5)
- abcd4 (ATP binding cassette subfamily D member 4)
- pex10 (peroxisomal biogenesis factor 10)
- acbd7 (acyl-CoA binding domain containing 7)
- trim37 (tripartite motif containing 37)
- pxmp4 (peroxisomal membrane protein 4)
- pex11a (peroxisomal biogenesis factor 11 alpha)
- abcd2 (ATP binding cassette subfamily D member 2)
- dbi (diazepam binding inhibitor (GABA receptor modulator, acyl-CoA binding protein))
- dhrs7b (dehydrogenase/reductase (SDR family) member 7B)
- nbr1 (neighbor of BRCA1 gene 1)
- eci3 (enoyl-CoA delta isomerase 3)
- pex2 (peroxisomal biogenesis factor 2)
- pex6 (peroxisomal biogenesis factor 6)
- eci2 (enoyl-CoA delta isomerase 2)
- pex11g (peroxisomal biogenesis factor 11 gamma)
- slc25a17 (solute carrier family 25 member 17)
- pex12 (peroxisomal biogenesis factor 12)
- pex11b (peroxisomal biogenesis factor 11 beta)
- atad1 (ATPase family, AAA domain containing 1)
- hmgcr (3-hydroxy-3-methylglutaryl-CoA reductase)
- syt7 (synaptotagmin 7)
- fis1 (fission, mitochondrial 1)
- ide (insulin degrading enzyme)
- LOC100494829 (dihydroxyacetone phosphate acyltransferase)
- tmem35a (transmembrane protein 35A)
- pex5l (peroxisomal biogenesis factor 5-like)
- pex7 (peroxisomal biogenesis factor 7)
- pex16 (peroxisomal biogenesis factor 16)
- acbd4 (acyl-CoA binding domain containing 4)

Identifier: GO:0005777
Parent terms: is a microbody
Child terms with annotated genes: peroxisomal membrane (40); peroxisomal matrix (18)
